Compound: GSK1398467
Species: Homo sapiens
Database: Probes & Drugs

Targets (5):
- ACOX1 (acyl-CoA oxidase 1): inhibitor; biochemical pActivity 6.12
- CDK4 (cyclin dependent kinase 4): inhibitor; biochemical pActivity 5.78
- CSNK1D (casein kinase 1 delta): inhibitor; biochemical pActivity 5.69
- FN3KRP (fructosamine 3 kinase related protein): inhibitor; biochemical pActivity 5.93
- NNT (nicotinamide nucleotide transhydrogenase): inhibitor; biochemical pActivity 6.02
